nucleolar part
Homo sapiens, Harmonizome dataset COMPARTMENTS Text-mining Protein Localization Evidence Scores

Any constituent part of a nucleolus, a small, dense body one or more of which are present in the nucleus of eukaryotic cells. It is rich in RNA and protein, is not bounded by a limiting membrane, and is not seen during mitosis. (Gene Ontology, GO_0044452)

Set type: cellular component
Association: protein-cellular component associations from automated text-mining of biomedical literature
Measurement: association by text-mining

Genes (242):
FBLL1, NUCLEOLIN, UBTF, WDR12, PES1, NOP58, NPM1, NOP56, UTP18, UTP4, POLI, WDR43, UTP15, COIL, BOP1, UTP6, WDR46, TOP1, CDC14A, NHP2, RUVBL2, WNT10A, NAT10, UTP20, NPB,
NOLC1, ZNF106, SRSF2, DCAF13, BAZ2A, NOL10, RRP36, BMS1, DNTT, NSUN5, PDCD11, NOP2, PHAX, CBS, PWP1, CLEC3B, URB2, TAF1B, SNHG29, BLOC1S4, PANK3, TBL3, RRP1B, NOL7, SAXO6,
POLR1G, NIP7, TTF1, RABL6, SENP5, RRS1, SERPINA6, MKI67, RPP14, PIH1D1, GDF6, SNU13, RCL1, MIR27B, AQR, NOCT, SURF4, RIOX2, P3H4, SURF6, RPP38, H1-7, DNASE1, MIR31, RPL7,
H4C12, H4C8, H4C15, H4C4, H4C3, H4C9, H4C2, H4C1, H4C6, H4C11, H4C5, H4C14, H4C13, H4C16, RPL7P32, CSN1S1, CA4, H1-10, USH1G, CSNK2A1, DDX56, EXOSC8, DDX21, PANK2, XRN2,
FUT3, POP4, DHX9, SCYL1, KRIT1, SENP3, STAP2, BAZ1B, FGF3, SECISBP2, H2BC18, H2BC26, H2BC9, H2BC5, H2BC4, H2BC7, RNASE1, H2BC1, EBNA1BP2, RNASEH2A, MTAP, NXN, DDX19B, TECR, SUMO3,
TP53, SUMO2, ODF2, UPF2, NOP10, MAFG, RPS10, DEDD, PCNA, CA3, EEF2K, OPA3, ITGA2, GGA2, CA1, PGLYRP1, RHOA, FANCL, GPI, CTCFL, TAB1, LBP, SBDS, SP3, TNR,
H3-7, PITX1, H3-3A, H3-3B, MDK, ERCC1, FGF19, SPRY1, PGD, USP9X, CHRM3, IVL, CFB, FGF10, BPI, FAM20C, RBP3, BCR, CCKBR, TFAP2A, CFD, PNLIP, MAP3K5, AMD1, CSNK2B,
PER2, DKC1, CDKN2A, HNRNPA1, AQP5, ADSL, PLK1, RARS1, FOS, CARS1, DROSHA, NTSR1, SKIC2, ADK, EIF4EBP1, JMJD6, PPIB, PNN, RNASE2, TOP2B, MGAM, DICER1, PRIMA1, CHRM2, PF4,
BCAN, GAL, NCAN, MN1, ILF3, RAD17, SOD1, ISG20, GDF15, PTPRZ1, PRMT5, WT1, UBA52, SURF1, SMARCA5, GAST, EPX, CA2, GZMA, AIRE, SUMO1, NTS, XPO1, PTBP1, NFE2,
ZNF135, RPTOR, TOP3A, CFH, NPPA, PTGDS, FMR1, TNF, AP1M2, WRN, AP2M1, CSH1, HPSE, MMUT, RNASE3, TIA1, GPR162
